# NPAS4 (neuronal PAS domain protein 4)

Organism: Homo sapiens
Source: ChEA3 tissue library, innate immunity
Content: genes co-expressed with the factor in samples of this tissue

Co-expressed genes (300):
ZSCAN12P1, GET4, OR6E1P, AC062016.3, WASHC2A, SPX, WNT11, BHLHA15, GEMIN2P1, SOX3, DDX4, ZNF90P2, BTBD17, BMS1P13, BAAT, IL31, ZKSCAN8P2, WASHC2C, HOXC13, NPIPB7, IRS4, TPRX2, SSXP10, PLA2G12B, MYH2,
SOST, COX11P1, RPL23AP80, RPSAP44, TRIM64, UCP1, PCDH19, MYH1, KRT18P17, PLK5, POU1F1, RP11-358N4.6, YTHDF3, HSPD1P10, OIT3, HSPH1, TNFRSF10D, TEKT1, KRT8P11, MUC5AC, HSFY3P, ANKRD26P1, HSP90AA1, SNIP1, HTR2C,
SLC25A52, HAO2, MAGEA6, RP11-69M1.4, NAALAD2, CEP162, GRIN2C, FNDC7, SNAPC1, GHC-602D8.2, AMBP, CRYAB, HSPA8P13, DNAJA1, RMND5A, HOXD1, SNX16, LMTK2, NPY1R, RPS24P14, GPRC5C, HSPA4, DNAH17, XRCC6P1, HMGB1P20,
HSPA1B, RYR2, OLFM5P, TSEN15P3, TRIM75, MRPS31P2, TUFT1, CTB-134H23.2, TRIM64EP, AC010731.4, DNAI2, TRIM55, LGR5, XXBAC-BPG118E17.10, RP11-11A9.1, RNASEH1P1, AL662852.1, AL929561.1, BX248413.1, CR388407.1, CR547123.1, CR933783.1, VIP, MYL1, SALL3,
VTCN1, HSP90AA2P, PYY, NPPC, RRAGC, PLK2, VN1R13P, ERAS, AMPD1, ELOVL4, AFF4, GAST, OR5AU1, VXN, LIN52, ANKRD31, AKAP17A, AC017104.4, SRD5A2, YTHDF1, OVOL3, EVPLL, CFAP43, CCDC144NL, CYP2U1,
CTD-2666L21.1, CFAP20, RPS15AP36, CHORDC1, IMPG1, DNAJA1P6, NUTM2F, GOLGA6A, RP11-35N6.6, TPTE2, HNRNPCP1, TAAR9, PIWIL2, PWWP3B, ARSH, RRN3, DNAJB11, RNFT1P3, C2CD4C, CHRNA4, RSRC2, TLX2, RP11-313I2.7, MRPS15P1, CFAP95,
ESX1, AP000648.6, CFAP53, TBCAP3, HSP90AB2P, DADB-110M10.7, XXBAC-BPG32J3.19, CREBRF, GPR15LG, TTC41P, PTP4A2P1, PPP1R15A, CAMSAP3, ATF4P3, HNRNPM, NPIPB6, FGF2, HSD11B2, DNAH10, STAG1, RP11-385M4.3, MYH4, HSPA6, TMPRSS9, SPDYA,
PCDHAC1, FOXJ1, PCF11, ARL5AP3, AQP10, CUL3, PPM1D, OPALIN, CFAP210, SYTL5, TINCR, CLDN2, TVP23B, KRT18P21, FBXW10B, SLC25A20P1, ALKAL1, INTS4P2, AC006486.9, RAI2, RP11-2C24.5, ZBTB11, CEP85L, SPPL3, RP11-310H4.6,
GAGE10, POLR2A, KLHL15, FOXA3, LATS2, PCDHA12, RP11-50D9.4, ATF4P4, RHEBP2, IQCJ-SCHIP1, METTL21C, FGF18, RP11-667F9.1, CRYBA4, ALX1, ZNF721, BEST2, CRY1, MED6, PASD1, RP11-104H15.12, HSPA1A, HRK, AC011530.4, EDA2R,
INTS4P1, DIO2, LARP4, RP11-3L10.2, GCNA, RCHY1, NXT2, C2orf66, GRTP1, HSP90AA4P, KCTD8, TRA2B, HSPA5, XKR6, ODF4, NOAZFP, S100A14, THAP1, RNF103, MAGEB17, RIOK3, LNP1, RP11-702F3.2, RSPH4A, ADAMTS20,
ZC3H18, BTN1A1, AC018804.6, MEX3C, MORF4L1P4, TIMM17A, TGM4, TBC1D15, GOLGA6B, SLC25A44, PAPOLB, RP11-241I20.4, RP11-131O15.2, CDY18P, OOSP1, MSX2, RP4-791K14.2, GLYR1, ATP6V1C1, JPH1, SOCS5P3, PUM1, WIF1, RP11-407N17.2, CDKL4,
ZBTB2, IKZF5, RRP15, VSX2, DLX2, TCEAL9, PKD1L3, RP11-886H22.1, SUPV3L1, FAM149A, BMS1P10, ENTPD3, ZNF322, AP001331.1, MAP3K19, RP11-358N4.5, HSP90B1, KRTAP5-1, ATOH7, AC104057.1, FCF1, AP000445.2, ZNF165, FNIP1, ZNF554
